# abnormal sweat gland physiology

Organism: Mus musculus
Source: Mouse Genome Informatics, Mammalian Phenotype annotations of single-gene genotypes

any functional anomaly of the coiled tubular glands of the skin that secrete sweat

Genes whose perturbation gives this phenotype (1):
- Itpr2 (inositol 1,4,5-triphosphate receptor 2): Itpr2<tm1Kmik>/Itpr2<tm1Kmik> PMID:25329695

Further genes annotated to more specific terms (1):
Eda

Identifier: MP:0013368
Synonyms: abnormal sweat response; sudomotor dysfunction; sweating dysfunction
Parent terms: is a abnormal skin adnexa physiology; is a abnormal exocrine gland physiology
Child terms with annotated genes: abnormal sweat gland secretion (2)
